Disease: autosomal recessive congenital ichthyosis 4B
Species: Homo sapiens
Database: Rat Genome Database disease ontology annotations
Description: An autosomal recessive congenital ichthyosis characterized by severe neonatal ichthyosis with bilateral ectropion and eclabium, flattened and rudimentary nose and ears, constricting bands around the extremities and frequently lethality during infancy that has material basis in homozygous or compound heterozygous mutation in the ABCA12 gene on chromosome 2q35.
Identifier: DOID:0060713
Synonyms: ARCI4B; congenital ichthyosis, autosomal recessive 4B (harlequin); harlequin baby syndrome; harlequin fetus; harlequin ichthyoses; harlequin ichthyosis
Parent terms: is a autosomal recessive congenital ichthyosis
Evidence codes: EXP inferred from experiment; IAGP association of genotype and phenotype; ISS sequence or structural similarity

Genes annotated directly (4):
- PIGA (phosphatidylinositol glycan anchor biosynthesis class A): ISS from MouseDO
- CST6 (cystatin E/M): ISS from MouseDO
- PRSS8 (serine protease 8): ISS from MouseDO
- ABCA12 (ATP binding cassette subfamily A member 12): EXP from CTD; IAGP from ClinVar; IAGP from OMIM; 7 more
